# cellular response to gamma radiation

Organism: Homo sapiens
Source: Gene Ontology annotations
Aspect: biological process
Evidence codes: IBA biological aspect of ancestor; IDA direct assay; IEA electronic annotation; IMP mutant phenotype

Any process that results in a change in state or activity of a cell (in terms of movement, secretion, enzyme production, gene expression, etc.) as a result of a gamma radiation stimulus. Gamma radiation is a form of electromagnetic radiation (EMR) or light emission of a specific frequency produced from sub-atomic particle interaction, such as electron-positron annihilation and radioactive decay. Gamma rays are generally characterized as EMR having the highest frequency and energy, and also the shortest wavelength, within the electromagnetic radiation spectrum.

Genes annotated directly (17):
- KDM1A (lysine demethylase 1A): acts upstream of or within, IMP PMID:24217620
- MAP3K20 (mitogen-activated protein kinase kinase kinase 20): involved in, IDA PMID:11836244
- TMEM109 (transmembrane protein 109): acts upstream of or within, IMP PMID:23542032 | involved in, IEA; IBA
- ATM (ATM serine/threonine kinase): involved in, IDA PMID:16213212; IDA PMID:9925639; IBA
- XRCC5 (X-ray repair cross complementing 5): involved in, IDA PMID:26359349
- TSPYL5 (TSPY like 5): involved in, IMP PMID:20079711
- ATR (ATR checkpoint kinase): involved in, IDA PMID:9925639
- MIR21 (microRNA 21): involved in, IMP PMID:19826040
- WRN (WRN RecQ like helicase): involved in, IDA PMID:21639834
- HRAS (HRas proto-oncogene, GTPase): involved in, IDA PMID:16213212
- RPL26 (ribosomal protein L26): involved in, IDA PMID:16213212
- YAP1 (Yes1 associated transcriptional regulator): involved in, IDA PMID:18280240
- CRYAB (crystallin alpha B): acts upstream of or within, IMP PMID:23542032
- MDM2 (MDM2 proto-oncogene): involved in, IDA PMID:16213212
- TP53 (tumor protein p53): involved in, IDA PMID:16213212
- XRCC6 (X-ray repair cross complementing 6): involved in, IDA PMID:26359349
- HSF1 (heat shock transcription factor 1): involved in, IDA PMID:26359349

Genes annotated directly: involved in, IEA (4):
RAD51, CYBA, ELK1, EGR1

Identifier: GO:0071480
Parent terms: is a response to gamma radiation; is a cellular response to ionizing radiation
